microRNA set: CLDN12
Species: Homo sapiens
Database: miEAA, NPInter mature

microRNAs (2):
hsa-miR-320b, hsa-miR-142-3p
